metal ion transport (GO:0030001)
Homo sapiens, miEAA, GO Annotations indirect mature

microRNAs (99):
- hsa-miR-514b-3p
- hsa-miR-182-5p
- hsa-miR-196a-5p
- hsa-miR-6133
- hsa-miR-6875-3p
- hsa-miR-1976
- hsa-miR-31-5p
- hsa-miR-4510
- hsa-miR-1277-5p
- hsa-miR-548o-5p
- hsa-miR-146a-5p
- hsa-miR-4659a-3p
- hsa-miR-5696
- hsa-miR-4755-5p
- hsa-miR-548am-5p
- hsa-miR-221-3p
- hsa-miR-660-3p
- hsa-miR-5006-3p
- hsa-miR-551b-5p
- hsa-miR-23b-5p
- hsa-miR-4446-5p
- hsa-miR-548ay-5p
- hsa-miR-6783-3p
- hsa-miR-6715b-3p
- hsa-miR-223-5p
- hsa-miR-192-5p
- hsa-miR-548as-5p
- hsa-miR-548ar-5p
- hsa-miR-939-3p
- hsa-miR-1914-5p
- hsa-miR-224-5p
- hsa-miR-1306-5p
- hsa-miR-548w
- hsa-miR-4279
- hsa-miR-548b-5p
- hsa-miR-6127
- hsa-miR-153-5p
- hsa-miR-548h-5p
- hsa-miR-548j-5p
- hsa-miR-548c-5p
- hsa-miR-4263
- hsa-miR-664b-3p
- hsa-miR-511-3p
- hsa-miR-1236-3p
- hsa-miR-190a-3p
- hsa-miR-6515-3p
- hsa-miR-452-3p
- hsa-miR-6778-5p
- hsa-miR-7-5p
- hsa-miR-6873-5p
- hsa-miR-548ad-5p
- hsa-miR-6129
- hsa-miR-574-5p
- hsa-miR-4659b-3p
- hsa-miR-548bb-5p
- hsa-miR-1343-3p
- hsa-miR-559
- hsa-miR-6742-3p
- hsa-miR-6130
- hsa-miR-489-3p
- hsa-miR-6852-5p
- hsa-miR-6867-5p
- hsa-miR-760
- hsa-miR-548y
- hsa-miR-548aq-5p
- hsa-miR-548ak
- hsa-miR-378a-3p
- hsa-miR-5011-5p
- hsa-miR-6853-5p
- hsa-miR-3124-3p
- hsa-miR-30a-5p
- hsa-miR-339-5p
- hsa-miR-4722-3p
- hsa-miR-5580-3p
- hsa-miR-514a-3p
- hsa-miR-4799-5p
- hsa-miR-205-5p
- hsa-miR-6727-3p
- hsa-miR-6747-3p
- hsa-miR-15b-5p
- hsa-miR-548ap-5p
- hsa-miR-676-5p
- hsa-miR-548a-5p
- hsa-miR-548d-5p
- hsa-miR-548i
- hsa-miR-548n
- hsa-miR-1908-3p
- hsa-miR-576-5p
- hsa-miR-19b-3p
- hsa-miR-1233-5p
- hsa-miR-1199-3p
- hsa-miR-6760-5p
- hsa-miR-548au-5p
- hsa-miR-548ae-5p
- hsa-miR-196a-3p
- hsa-miR-23a-5p
- hsa-miR-548ab
- hsa-miR-1250-3p
- hsa-miR-579-3p
